Organism: Homo sapiens
Source: ChEA3 tissue library, colon
Content: genes co-expressed with the factor in samples of this tissue

Co-expressed genes (300):
MOSPD1, GJA3, ADRA2C, KLF14, GAD1, SCRN1, DHX33, EIF5A2, RBP1, SMCO2, STRA6, SLC1A5, EN2, PSAT1, FGF3, FAHD2B, RINT1, SP5, ERVMER34-1, COL9A3, SCN5A, KIF4A, CUL4B, WNT6, PASD1,
ULBP1, SLC3A2, TBXT, MCM7, CDC6, DDIAS, CKAP5, PIMREG, KRT74, SPTB, CENPO, APEX2, PHTF2, LIMS4, AIF1L, DNAJC6, HCN2, ANLN, CKAP2, AC087762.1, AC004967.7, AC093616.4, KRT23, CRYGN, LMBR1,
GMPS, FOXL2, PUS7, HSPA12A, MRPS36P5, OSBPL3, TOMM34, CTR9, CST9, FTSJ1, HIP1, MAD2L2, UTP14A, PADI3, SRPK2, DBF4, FXR1, ETV4, EIF2S1, BTG4, CALHM3, PSMC2, ANO4, SLC48A1, ATP6V1E2,
PPFIBP1, CYTH3, CCT4, AC090018.1, CD8B2, UROC1, IL17RD, SMKR1, RPA1, NONO, MSX1, NGFR, YWHAQ, FOXRED2, SAE1, STIP1, RAD23B, SMC4, ZC3H11B, CSE1L, FGF18, JADE3, BUB1, SLC35B4, TEAD4,
ABTB3, TPX2, AURKA, NCAPG2, WDCP, RAD21L1, USP39, UPF3B, CCT7, ISM1, SIX4, AATF, CTNNAL1, DUXAP2, YWHAG, CCT5, JPH3, FOXM1, NXN, CDCA4, PPME1, NUP188, LDLRAD3, CEP55, PFN2,
RP11-19J5.1, RASGRF1, MYH7B, PRR18, RASL11B, SGO2, CAD, QSOX2, KCNJ5, RCN1, C1GALT1C1L, NKD2, HOXC8, NELL2, FGFRL1, ALS2, TRIP13, PPP2R2C, IRAK1, RBBP7, GPC1, CCND1, KCNJ12, XPO5, RFC4,
NCAPD3, NEMP1, HMMR, ERICH2, NCAPH, PRPF4, NCAPD2, NCAPG, SIGMAR1, TXLNG, DBIL5P, SLC41A1, ZSCAN21, KPNA2, MTHFD2, ABCF2, ASNS, POLA1, RP11-305F5.2, RAE1, KRT83, RACGAP1, KREMEN2, FAF2, TPD52L2,
ETF1, EIF4H, POM121C, RP11-73M18.2, CENPA, RRP1B, DHX40, ZNF280C, LRRC37A16P, CCT6A, XRN2, ENTR1, BAZ1B, KIF23, PPAT, SLC7A5, MRGBP, ALK, CENPI, PPM1G, KLHL29, EIF5A, GSX1, PDAP1, DIAPH3,
KIF2C, RP11-187C18.3, ERCC2, ZNF146, PPP4R4, DNAJC2, BMP7, MCM6, BCL2L1, CAMSAP1, TEX10, KIF18A, IPO7, PLXNA1, CDC25C, HMGXB3, FAM171B, CLPTM1L, UBA2, RP11-69M1.1, CKAP2L, RUVBL2, PAQR4, CHRND, PGBD1,
FGF20, CSNK2A1, ASIC1, MCM4, PABIR2, COPS3, FGF19, CKS2, RFC2, IFNL3P1, PAM, HPRT1, CBX2, HSP90AA1, DLGAP5, DMKN, MSH2, GARS1, SACK1D, APCDD1, MCM2, ESPL1, LIMK1, AGBL5, GEMIN5,
SUPT16H, CDKN3, WDR5, NUP98, ZC3HC1, RFWD3, WDR53, HUWE1, NUSAP1, GLI3, AHCY, WNT8B, GART, GANAB, LOXL4, E2F1, AASDHPPT, S100A3, ATIC, DBN1, DKK4, SSB, BOD1, CDCA5, FUBP3,
NKRF, CEP72, TRRAP, KIF14, CAMK2N2, CEACAMP7, ERCC6L, SPATA19, FOXC1, MED1, ATP5MF-PTCD1, UBFD1, MUCL1, DVL2, BMAL2, NUP160, MYMK, WDR75, UHRF1, CDCA2, UTP4, CDK2, TCOF1, AC009237.17, AC009238.7

Transcription factor: ETV5 (ETS variant transcription factor 5)
